Gene list: positive regulation of protein homooligomerization
Species: Homo sapiens
Database: Harmonizome dataset GO Biological Process Annotations 2015
Description: Any process that activates or increases the frequency, rate or extent of protein homooligomerization. (Gene Ontology, GO_0032464)
Link: http://amigo.geneontology.org/amigo/term/GO:0032464
Set type: biological process

Genes (8):
FAS, BMF, BCL2L11, HRK, BIK, BID, RACK1, MIEF2
